Organism: Homo sapiens
Source: Harmonizome dataset Pathway Commons Protein-Protein Interactions
Set type: interacting protein
Association: protein-protein associations from low-throughput or high-throughput protein-protein interaction data
Measurement: association by data aggregation

Genes (8):
- EEF1A1 (eukaryotic translation elongation factor 1 alpha 1)
- EIF6 (eukaryotic translation initiation factor 6)
- ELAVL1 (ELAV like RNA binding protein 1)
- IGSF21 (immunoglobin superfamily member 21)
- KMT2B (lysine methyltransferase 2B)
- MAGED1 (MAGE family member D1)
- PRKCE (protein kinase C epsilon)
- PRKCZ (protein kinase C zeta)

Set: NREP
neuronal regeneration related protein.  (NCBI Entrez Gene Database, 9315)
Link: http://www.ncbi.nlm.nih.gov/gene/9315
